Organism: Homo sapiens
Source: Harmonizome dataset GeneSigDB Published Gene Signatures
Set type: PubMedID
Association: gene-PubMedID associations by PubMedID of publication reporting gene signature
Measurement: association by data aggregation

Genes (282):
ABCC5, ACSBG1, ADCK1, ADD2, AEN, AGFG2, AHSP, AIFM2, AKR1C2, AKR1C3, ALDH3B1, ALS2, AMHR2, AMMECR1, ANK1, ANKRD26, ANXA1, ANXA2, ANXA4, AP3S2, APLP2, APOC1, AQP2, ARL4A, ARRDC2,
ASB1, ASB4, ATG4A, ATP5IF1, AVPI1, B9D1, BAIAP2, BBS4, BEX1, BLVRA, BSDC1, BSG, BST2, BTRC, C1orf198, CA1, CA2, CALB2, CAMK2N1, CAPRIN2, CAT, CBS, CBX8, CCDC77, CCNE1,
CCR6, CCR7, CD320, CD36, CD70, CDC42EP4, CEBPB, CELA2A, CEMIP2, CENPA, CFLAR, CHPT1, CHST2, CISH, CLC, CLCN3, CLUHP3, CRHBP, CRYZ, CSTF2T, CTSL, CYB561, CYB5A, DDI2, DDIT3,
DDIT4, DHRS3, DUSP2, E2F2, ECI2, ECT2, ELL2, EMP2, EPB41, EPCAM, EPHB4, EPOR, EPX, ERMAP, EVPL, EZR, FABP3, FAIM2, FAM117A, FAM178B, FBXO6, FBXO7, FECH, FGF3, FKBPL,
GAD1, GALNT6, GBGT1, GCHFR, GCLC, GDF15, GEMIN4, GFOD2, GFUS, GLRX, GLTP, GNA12, GPT, GTF3A, GYPC, HAGH, HBA2, HBG2, HBQ1, HBS1L, HDAC6, HDAC7, HIRA, HLTF, HMBS,
HMCES, HOXB2, HSD3B7, HSDL2, ID2, IER3, IFI30, IFT122, IFT22, IGFBP4, IMPG1, IPO11, ISG20, KALRN, KANK2, KCNH2, KCNH6, KEL, KIF2A, KLF1, KLF6, LDB1, LLGL2, LMLN, LMO2,
MAGEF1, MAP2K2, MAP2K3, MAPK1, MARCHF3, MCOLN3, MED25, MELK, METAP2, MFHAS1, MGST3, MIMS2, MOSPD1, MPZL1, MRGBP, MRPS2, MTF1, MUC1, MYLIP, MYO1D, NAB2, NCOA1, NFIX, NRIP3, NUDT4,
NUP62CL, OAT, OSBPL6, OSM, PAK1, PDE4A, PDE4DIP, PDXK, PGLYRP3, PGPEP1, PIK3R2, PIP5K1B, PISD, PKLR, PLEKHH3, PLIN2, PLOD3, PPME1, PPP2R5B, PPT2, PRDX2, PRKAB1, PSAT1, PTPN4, RASD1,
RCL1, REXO2, RNF43, RNF5, RNH1, RPS6KL1, RRAGD, RXRA, S100A6, SACK1A, SACK1H, SCMH1, SDC4, SELENBP1, SFT2D3, SLC11A2, SLC12A4, SLC19A1, SLC25A38, SLC25A4, SLC27A6, SLC29A1, SLC2A1, SLC2A6, SLC38A5,
SLC66A2, SLC6A9, SLX1B, SNRNP200, SNX9, SPATA9, SPHK1, SSX14P, STAR, STRBP, SYNGR1, TAC3, TBC1D22B, TBC1D4, TCF3, TFRC, TGIF1, THBS3, THEMIS2, THG1L, TIMP4, TM2D3, TMEM14B, TMEM245, TMEM74B,
TMOD1, TNFRSF12A, TNS1, TOB1, TOP1MT, TP53BP2, TPSD1, TPSG1, TRIB3, TRIM13, TSC22D1, TSKU, TST, TTC12, TUBB6, TUBBP5, TUBG2, TWNK, TYW1, UBAC1, USH1C, USP24, UTP18, VAT1, VEGFA,
VWA5A, WDR59, ZC2HC1A, ZDHHC14, ZFP36L2, ZNF165, ZNF609

Set: 17192395-TableS2c
Study: PMID:17192395
Link: http://genesigdb.org/genesigdb/signaturedetail.jsp?signatureId=17192395-TableS2c
